SNORD104 (Homo sapiens): relations recorded in curated interaction databases

SNORD104 interacts with RNA28S5 (IntAct) [PMID 27184079]; SHMT2 (BioGRID) [PMID 22658674]; SIRT7 (BioGRID) [PMID 26867678]; TRIM25 (BioGRID) [PMID 29117863].